# 7-methylguanosine cap hypermethylation

Organism: Homo sapiens
Source: Harmonizome dataset GO Biological Process Annotations 2023
Set type: biological process
Association: gene-biological process associations from curated gene annotations
Measurement: association by literature curation

Hypermethylation of the 7-(mono)methylguanosine (m(7)G) cap structure at the 2' position of the guanosine residue to convert a mono-methylated cap to a 2,2,7-trimethylguanosine cap structure. This type of cap modification occurs on small nuclear RNAs (snRNAs) and small nucleolar RNAs (snoRNAs) and is dependent on prior guanine-N7 methylation. (Gene Ontology, GO_0036261)

Genes (8):
SNRPE, SNRPD2, SNRPD3, SNRPG, SNRPD1, SNRPB, TGS1, SNRPF

Link: http://amigo.geneontology.org/amigo/term/GO_0036261
